Organism: Homo sapiens
Source: Enrichr library Tabula Sapiens
Set type: marker genes of a cell type
Resource: https://tabula-sapiens-portal.ds.czbiohub.org/

Genes (100):
RPS15, CXCL2, HSPA1A, RPL28, SERF2, CTSB, S100A11, TYROBP, MT-CO1, PFN1, PLIN2, HLA-A, CCL4L2, CCL3, MT-CO2, RPS16, HLA-DRA, RPS23, FOSB, SOD2, CXCL3, MT-CO3, EREG, MT-ATP6, RPL30,
PTMA, RPS28, RPS2, CCL20, HLA-B, TPT1, RPS11, RPS18, TIMP1, RPS4X, C1QA, MT-ND3, JUND, MT-ND4, B2M, RPLP1, CD63, MYL6, OAZ1, TMSB10, SRGN, RPL8, IL1B, NFKBIA, RPLP2,
CTSL, RPL18A, IER3, S100A4, PLAUR, BTG1, FCER1G, S100A10, RPS27, APOE, SERPINB2, CYBA, RPS19, FTL, MT-ND2, RPL37, ATP5F1E, LGALS1, RPS9, H3-3B, RPS24, CXCL8, HSP90AA1, RPL32, EIF1,
TMSB4X, FTH1, EEF1A1, CD74, RPS8, RPL39, CCL3L1, KLF6, C1QC, MT-CYB, VIM, CCL4, GPX1, RPL41, RPL11, S100A6, C1QB, GAPDH, RPL19, CTSD, RPL12, CST3, SH3BGRL3, UBA52, RNASE1

Gene list: Uterus-macrophage
